establishment of protein localization to chromatin
Gallus gallus, Gene Ontology annotations

The directed movement of a protein to a part of a chromosome that is organized into chromatin.

Identifier: GO:0071169
Synonyms: establishment of protein localisation to chromatin
Parent terms: is a establishment of protein localization to chromosome
Aspect: biological process
Evidence codes: IBA biological aspect of ancestor; IEA electronic annotation; ISS sequence or structural similarity

Genes annotated directly (6):
- LRWD1 (leucine rich repeats and WD repeat domain containing 1): involved in, IBA; IEA
- NIPBLZ (NIPBL cohesin loading factor Z): involved in, IBA
- WBP2 (WW domain binding protein 2): involved in, IEA
- PARP1 (poly(ADP-ribose) polymerase 1): involved in, IEA; ISS
- NIPBL (NIPBL cohesin loading factor): involved in, IBA
- MACROH2A2 (macroH2A.2 histone): involved in, IEA
